Organism: Homo sapiens
Source: Rat Genome Database disease ontology annotations
Evidence codes: IAGP association of genotype and phenotype

Genes annotated directly (3):
- MYH11 (myosin heavy chain 11): IAGP from ClinVar PMID:25741868
- NDE1 (nudE neurodevelopment protein 1): IAGP from ClinVar PMID:25741868
- RYR2 (ryanodine receptor 2): IAGP from ClinVar PMID:25351510

Disease: Microcephalic Osteodysplastic Primordial Dwarfism, Type III
Identifier: DOID:9003653
Synonyms: microcephalic osteodysplastic primordial dwarfism, Caroline Crachami type; microcephalic osteodysplastic primordial dwarfism, Sicilian fairy type; microcephalic osteodysplastic primordial dwarfism, type 3; MOPD III; osteodysplastic primordial dwarfism, type 3; osteodysplastic primordial dwarfism, type III
Parent terms: is a Microcephalic Osteodysplastic Primordial Dwarfism
